Organism: Homo sapiens
Source: Enrichr library GO Biological Process 2026
Set type: genes annotated to a Gene Ontology biological process
Resource: http://www.geneontology.org/

Genes (62):
- CREB3L1 (cAMP responsive element binding protein 3 like 1)
- SNAI2 (snail family transcriptional repressor 2)
- NOL3 (nucleolar protein 3)
- PTPN1 (protein tyrosine phosphatase non-receptor type 1)
- NOC2L (NOC2 like nucleolar associated transcriptional repressor)
- TXNDC12 (thioredoxin domain containing 12)
- MAPK7 (mitogen-activated protein kinase 7)
- HERPUD1 (homocysteine inducible ER protein with ubiquitin like domain 1)
- HYOU1 (hypoxia up-regulated 1)
- NFE2L2 (NFE2 like bZIP transcription factor 2)
- PTTG1IP (PTTG1 interacting protein)
- PINK1 (PTEN induced kinase 1)
- SRC (SRC proto-oncogene, non-receptor tyrosine kinase)
- PARK7 (Parkinsonism associated deglycase)
- NME5 (NME/NM23 family member 5)
- ARHGEF2 (Rho/Rac guanine nucleotide exchange factor 2)
- ARMC10 (armadillo repeat containing 10)
- HSPB1 (heat shock protein family B (small) member 1)
- MDM2 (MDM2 proto-oncogene)
- DNAJA1 (DnaJ heat shock protein family (Hsp40) member A1)
- TPT1 (tumor protein, translationally-controlled 1)
- AKT1 (AKT serine/threonine kinase 1)
- PPIF (peptidylprolyl isomerase F)
- KDM1A (lysine demethylase 1A)
- SELENOS (selenoprotein S)
- INS (insulin)
- TMEM161A (transmembrane protein 161A)
- URI1 (URI1 prefoldin like chaperone)
- CLU (clusterin)
- TRIM32 (tripartite motif containing 32)
- BCL2 (BCL2 apoptosis regulator)
- ENO1 (enolase 1)
- YBX3 (Y-box binding protein 3)
- PLAUR (plasminogen activator, urokinase receptor)
- SOD2 (superoxide dismutase 2)
- EPO (erythropoietin)
- BAG5 (BAG cochaperone 5)
- GATA4 (GATA binding protein 4)
- BCL2L1 (BCL2 like 1)
- CCAR2 (cell cycle and apoptosis regulator 2)
- TMBIM6 (transmembrane BAX inhibitor motif containing 6)
- CXCL12 (C-X-C motif chemokine ligand 12)
- PPIA (peptidylprolyl isomerase A)
- PRKN (parkin RBR E3 ubiquitin protein ligase)
- MMP9 (matrix metallopeptidase 9)
- DDX3X (DEAD-box helicase 3 X-linked)
- SIRT1 (sirtuin 1)
- LRRK2 (leucine rich repeat kinase 2)
- CREB3 (cAMP responsive element binding protein 3)
- HTRA2 (HtrA serine peptidase 2)
- ACKR3 (atypical chemokine receptor 3)
- SYVN1 (synoviolin 1)
- PPEF1 (protein phosphatase with EF-hand domain 1)
- FYN (FYN proto-oncogene, Src family tyrosine kinase)
- MAGEA3 (MAGE family member A3)
- HSPA1A (heat shock protein family A (Hsp70) member 1A)
- OPA1 (OPA1 mitochondrial dynamin like GTPase)
- SNAI1 (snail family transcriptional repressor 1)
- CDKN2D (cyclin dependent kinase inhibitor 2D)
- XBP1 (X-box binding protein 1)
- SFRP2 (secreted frizzled related protein 2)
- DDIAS (DNA damage induced apoptosis suppressor)

Set: Negative Regulation of Intrinsic Apoptotic Signaling Pathway (GO:2001243)
